# Myotonic Dystrophy

Organism: Mus musculus
Source: miEAA, MNDR mature

microRNAs (55):
- mmu-let-7d-5p
- mmu-let-7f-5p
- mmu-let-7g-5p
- mmu-let-7i-5p
- mmu-miR-100-5p
- mmu-miR-125b-5p
- mmu-miR-130a-3p
- mmu-miR-133a-3p
- mmu-miR-135a-5p
- mmu-miR-139-5p
- mmu-miR-143-3p
- mmu-miR-145a-5p
- mmu-miR-146b-5p
- mmu-miR-148a-3p
- mmu-miR-17-5p
- mmu-miR-181a-5p
- mmu-miR-181c-5p
- mmu-miR-185-5p
- mmu-miR-18a-5p
- mmu-miR-194-5p
- mmu-miR-195a-5p
- mmu-miR-1a-3p
- mmu-miR-208a-3p
- mmu-miR-215-5p
- mmu-miR-21a-5p
- mmu-miR-223-3p
- mmu-miR-23a-3p
- mmu-miR-23b-3p
- mmu-miR-26a-5p
- mmu-miR-26b-5p
- mmu-miR-27a-3p
- mmu-miR-27b-3p
- mmu-miR-29a-3p
- mmu-miR-29b-3p
- mmu-miR-29c-3p
- mmu-miR-30a-5p
- mmu-miR-30b-5p
- mmu-miR-30c-5p
- mmu-miR-30d-5p
- mmu-miR-30e-5p
- mmu-miR-322-5p
- mmu-miR-328-3p
- mmu-miR-335-5p
- mmu-miR-34b-3p
- mmu-miR-365-3p
- mmu-miR-376a-3p
- mmu-miR-467d-5p
- mmu-miR-497a-3p
- mmu-miR-497a-5p
- mmu-miR-497b
- mmu-miR-499-5p
- mmu-miR-582-3p
- mmu-miR-667-3p
- mmu-miR-9-5p
- mmu-miR-99a-5p
